GO term: negative regulation of regulatory T cell differentiation
Species: Homo sapiens
Database: Gene Ontology annotations
Description: Any process that stops, prevents, or reduces the rate of differentiation of regulatory T cells.
Identifier: GO:0045590
Synonyms: down regulation of regulatory T cell differentiation; down-regulation of regulatory T cell differentiation; downregulation of regulatory T cell differentiation; negative regulation of regulatory T lymphocyte differentiation; negative regulation of regulatory T-cell differentiation; negative regulation of regulatory T-lymphocyte differentiation
Parent terms: is a negative regulation of T cell differentiation; is a regulation of regulatory T cell differentiation
Regulates: negatively regulates regulatory T cell differentiation
Aspect: biological process
Evidence codes: IBA biological aspect of ancestor; IDA direct assay; IEA electronic annotation; IGI genetic interaction; IMP mutant phenotype; ISS sequence or structural similarity; NAS non-traceable author statement

Genes annotated directly (21):
- CTLA4 (cytotoxic T-lymphocyte associated protein 4): involved in, IDA PMID:18641304; IBA
- IRF1 (interferon regulatory factor 1): involved in, ISS; IEA
- LAG3 (lymphocyte activating 3): involved in, ISS; IEA
- MDK (midkine): involved in, IMP PMID:22323540
- MIR21 (microRNA 21): involved in, IGI with RNAcentral:URS0000338542_9606 PMID:22387553
- MIR30B (microRNA 30b): involved in, IGI with RNAcentral:URS000039ED8D_9606 PMID:22387553
- PSMA1 (proteasome 20S subunit alpha 1): involved in, NAS PMID:30104634
- PSMA2 (proteasome 20S subunit alpha 2): involved in, NAS PMID:30104634
- PSMA3 (proteasome 20S subunit alpha 3): involved in, NAS PMID:30104634
- PSMA4 (proteasome 20S subunit alpha 4): involved in, NAS PMID:30104634
- PSMA5 (proteasome 20S subunit alpha 5): involved in, NAS PMID:30104634
- PSMA6 (proteasome 20S subunit alpha 6): involved in, NAS PMID:30104634
- PSMA7 (proteasome 20S subunit alpha 7): involved in, NAS PMID:30104634
- PSMB1 (proteasome 20S subunit beta 1): involved in, NAS PMID:30104634
- PSMB10 (proteasome 20S subunit beta 10): involved in, NAS PMID:30104634
- PSMB2 (proteasome 20S subunit beta 2): involved in, NAS PMID:30104634
- PSMB3 (proteasome 20S subunit beta 3): involved in, NAS PMID:30104634
- PSMB4 (proteasome 20S subunit beta 4): involved in, NAS PMID:30104634
- PSMB8 (proteasome 20S subunit beta 8): involved in, NAS PMID:30104634
- PSMB9 (proteasome 20S subunit beta 9): involved in, NAS PMID:30104634
- TNFSF4 (TNF superfamily member 4): involved in, ISS

Complexes and other annotated entities (2):
- 20S immunoproteasome complex: involved in, NAS PMID:30104634
- hsa-miR-155-5p: involved in, IGI with RNAcentral:URS000039ED8D_9606 PMID:22387553
